Organism: Mus musculus
Source: MSigDB 2026.2.Mm, Mammalian Phenotype Ontology

Members (32):
- Nepro
- Uba3 (ubiquitin-like modifier activating enzyme 3)
- Sars1 (seryl-tRNA synthetase 1)
- Pomt2 (protein-O-mannosyltransferase 2)
- Polr1a (polymerase (RNA) I polypeptide A)
- Taf1a (TATA-box binding protein associated factor, RNA polymerase I, A)
- Nsl1 (NSL1, MIS12 kinetochore complex component)
- Mybbp1a (MYB binding protein (P160) 1a)
- Mmachc (methylmalonic aciduria cblC type, with homocystinuria)
- Ticrr (TOPBP1-interacting checkpoint and replication regulator)
- Srcap (Snf2-related CREBBP activator protein)
- Aatf (apoptosis antagonizing transcription factor)
- Ltv1 (LTV1 ribosome biogenesis factor)
- Rbbp4 (retinoblastoma binding protein 4, chromatin remodeling factor)
- Nlrp2 (NLR family, pyrin domain containing 2)
- Srsf3 (serine and arginine-rich splicing factor 3)
- Prpf4b (pre-mRNA processing factor 4B)
- Polr1d (polymerase (RNA) I polypeptide D)
- Usp36 (ubiquitin specific peptidase 36)
- Dhx37 (DEAH-box helicase 37)
- Snapc2 (small nuclear RNA activating complex, polypeptide 2)
- Orc6 (origin recognition complex, subunit 6)
- Zfp407 (zinc finger protein 407)
- Exosc10 (exosome component 10)
- Pop5 (processing of precursor 5, ribonuclease P/MRP family (S. cerevisiae))
- Eif5b (eukaryotic translation initiation factor 5B)
- Ranbp2 (RAN binding protein 2)
- Ruvbl1 (RuvB-like AAA ATPase 1)
- Brf1 (BRF1, RNA polymerase III transcription initiation factor 90 kDa subunit)
- Zfp622 (zinc finger protein 622)
- Srfbp1 (serum response factor binding protein 1)
- Tmx2 (thioredoxin-related transmembrane protein 2)

Set: MP_ABNORMAL_BLASTOCYST_FORMATION
atypical formation of a blastocyst from a solid ball of cells known as a morula, including anomalies in the formation of a fluid-filled cavity (blastocoele) and/or initiation of inner cell mass and trophectoderm differentiation
Exact source: MP:0012128
